# RIF

Organism: Caenorhabditis elegans
Source: WormBase anatomy annotations

Neuron class of two interneurons with cell bodies situated in the retro-vesicular ganglion.

Genes expressed here: enriched, WBPaper00061651 (98):
agr-1, AH9.6, arl-3, B0035.3, C13A2.3, C32D5.12, C48D1.9, C50B8.4, C54G4.5, cab-1, cdr-7, ceh-16, cha-1, cho-1, comt-3, cpna-5, ctc-1, ctc-2, ctc-3, dbt-1, dnj-2, egl-21, egl-3, F21C10.10, F43C9.2,
F43G6.8, F44E5.4, F44E5.5, F45E12.6, F57C9.6, F58H10.1, flp-5, gpd-2, grd-5, gtnt-48, H06I04.6, him-4, his-37, hsp-110, hsp-16.11, hsp-16.2, hsp-16.41, ins-17, inso-1, K02F2.5, K07C11.7, K10C9.1, lin-11, lit-1, lntl-1,
madd-4, mihp-1, moma-1, nhr-95, nlp-10, nlp-101, nlp-15, nlp-21, nlp-35, nlp-40, nlp-5, nlp-50, nlp-55, npa-1, npr-16, npr-2, nssp-15, nssp-16, nssp-18, nssp-24, nssp-44, nssp-48, nssp-51, nssp-56, nssp-68,
nurf-1, osta-2, pck-1, pdf-1, pgal-1, pghm-1, ptb-1, R02F2.1, rskn-1, sbt-1, snt-4, str-204, tent-5, unc-105, unc-14, unc-6, W07A12.8, xbp-1, Y41C4A.17, Y43F8B.2, Y53F4B.45, ZK380.6, ZK470.1

Further genes annotated to more specific terms (47):
ceh-82, unc-62, ntr-2, magi-1, lin-29, unc-9, riok-1, glr-4, pbo-5, ceh-39, ceh-58, ceh-74, exc-7, ceh-21, ceh-41, unc-7, gakh-1, ceh-48, oig-1, ceh-18, vab-3, ceh-44, mbr-1, unc-17, ceh-89,
unc-8, rig-5, plc-1, ceh-30, rig-6, glr-5, zag-1, C15C8.4, unc-47, sra-11, ceh-38, top-1, srh-266, plr-1, srab-3, dop-5, ceh-20, ceh-100, pdfr-1, syg-1, odr-2, ceh-88

Identifier: WBbt:0006835
Parent terms: is a interneuron; is a nerve ring neuron
Child terms with annotated genes: RIFR (51); RIFL (51)
